Set: sterol biosynthetic process
Species: Homo sapiens
Database: Harmonizome dataset GO Biological Process Annotations 2025
Description: The chemical reactions and pathways resulting in the formation of sterols, steroids with one or more hydroxyl groups and a hydrocarbon side-chain in the molecule. (Gene Ontology, GO_0016126)
Link: http://amigo.geneontology.org/amigo/term/GO:0016126
Set type: biological process
Association: gene-biological process associations from curated gene annotations
Measurement: association by literature curation

Genes (29):
- FDFT1 (farnesyl-diphosphate farnesyltransferase 1)
- LBR (lamin B receptor)
- INSIG1 (insulin induced gene 1)
- PLPP6 (phospholipid phosphatase 6)
- LMBR1 (limb development membrane protein 1)
- CYP51A1 (cytochrome P450 family 51 subfamily A member 1)
- UBL4A (ubiquitin like 4A)
- INSIG2 (insulin induced gene 2)
- NPC1L1 (NPC1 like intracellular cholesterol transporter 1)
- PMVK (phosphomevalonate kinase)
- DHCR24 (24-dehydrocholesterol reductase)
- SH3D19 (SH3 domain containing 19)
- ACAA2 (acetyl-CoA acyltransferase 2)
- ACLY (ATP citrate lyase)
- NSDHL (NAD(P) dependent 3-beta-hydroxysteroid dehydrogenase NSDHL)
- CH25H (cholesterol 25-hydroxylase)
- MVK (mevalonate kinase)
- TM7SF2 (transmembrane 7 superfamily member 2)
- CES1 (carboxylesterase 1)
- HMGCS1 (3-hydroxy-3-methylglutaryl-CoA synthase 1)
- FAXDC2 (fatty acid hydroxylase domain containing 2)
- HSD17B7 (hydroxysteroid 17-beta dehydrogenase 7)
- ARV1 (ARV1 fatty acid homeostasis modulator)
- MVD (mevalonate diphosphate decarboxylase)
- PRKAG2 (protein kinase AMP-activated non-catalytic subunit gamma 2)
- MSMO1 (methylsterol monooxygenase 1)
- SQLE (squalene epoxidase)
- HMGCR (3-hydroxy-3-methylglutaryl-CoA reductase)
- DHCR7 (7-dehydrocholesterol reductase)
